Organism: Homo sapiens
Source: Harmonizome dataset InterPro Predicted Protein Domain Annotations
Set type: protein domain
Association: protein-protein domain associations by sequence similarity to domain signatures
Measurement: association by computational motif search

Genes (13):
BCKDHA, BCKDHB, DHTKD1, HACL1, HACL2, OGDH, OGDHL, PDHA1, PDHA2, PDHB, TKT, TKTL1, TKTL2

Set: Thiamin diphosphate-binding fold
Link: https://www.ebi.ac.uk/interpro/entry/IPR029061
